Organism: Homo sapiens
Source: DisGeNET, all sources
Class: Disease or Syndrome

Score 0.3 or more (13):
- GJB2 (gap junction protein beta 2)
- GJB3 (gap junction protein beta 3)
- CDH23 (cadherin related 23)
- PDZD7 (PDZ domain containing 7)
- ADCY1 (adenylate cyclase 1)
- EPS8 (EGFR pathway substrate 8, signaling adaptor)
- TRIOBP (TRIO and F-actin binding protein)
- DMXL2 (Dmx like 2)
- WBP2 (WW domain binding protein 2)
- CLIC5 (CLIC family member 5)
- PNPT1 (polyribonucleotide nucleotidyltransferase 1)
- TMEM132E (transmembrane protein 132E)
- PTPRQ (protein tyrosine phosphatase receptor type Q)

Score 0.1 to 0.3 (3):
ATP6V1B1, OTOF, SMIM12

Score below 0.1, mostly text-mined (22):
TMPRSS3, SLC26A4, GJB6, MYO15A, CAPG, SLC26A3, FOXI1, GJA1, MET, NEUROG1, SLC22A4, TFF1, AIFM1, CLDN14, WHRN, ATP8A2, DIAPH3, ESPN, ELMOD3, OTOA, STRC, PJVK

Disease: DEAFNESS, AUTOSOMAL RECESSIVE (disorder)
UMLS: C1846647
